Kinase: ROCK1 (Rho associated coiled-coil containing protein kinase 1)
Organism: Homo sapiens
Source: KEA3, mentha library
Content: binding partners from mentha

Interacting proteins (47):
NXF1, CYLD, RND3, LAMP1, MYBPH, FAM124A, WASHC2A, CASP3, PFN2, CDK15, MED23, LMO2, HGS, NOTCH1, HSPA1B, CFL1, NEB, NUCLEOLIN, TSG101, RHOA, CASP7, IKBKB, IL20RA, CDKN3, WASHC4,
GAB1, SMURF1, ROCK1, NTRK1, ITSN2, ANKFY1, HNRNPA1, FRMD5, TRIM15, HSP90AB1, POLR3C, ARRB1, MAGEB4, NEIL3, SMAD2, LIMK2, SLC9A1, CDC25A, ADD2, UBE2T, ROCK2, XRCC5
